# import into nucleus

Organism: Homo sapiens
Source: Gene Ontology annotations
Aspect: biological process
Evidence codes: IDA direct assay; IEA electronic annotation; IMP mutant phenotype

The directed movement of substances into the nucleus.

Genes annotated directly (4):
- CDAN1 (codanin 1): involved in, IMP PMID:22407294
- CDKN1A (cyclin dependent kinase inhibitor 1A): involved in, IMP PMID:12417334; IEA
- HNRNPA1 (heterogeneous nuclear ribonucleoprotein A1): involved in, IDA PMID:8521471
- UBE2I (ubiquitin conjugating enzyme E2 I): involved in, IDA PMID:17446168

Further genes annotated to more specific terms (94):
ADAR AKIRIN2 APPL1 APPL2 ASF1A ASF1B ATF2 BCL3 CBLB CFL1 E2F3 EIF4ENIF1 ELAVL1 FAM53A FAM53B FAM53C GCKR GPN1 GPN3 HEATR3 HIKESHI IL33 IPO11 IPO13 IPO4
IPO5 IPO7 IPO8 IPO9 KPNA1 KPNA2 KPNA3 KPNA4 KPNA5 KPNA6 KPNA7 KPNB1 MMP12 NOTCH1 NPAP1 NPM1 NUP107 NUP133 NUP153 NUP155 NUP160 NUP188 NUP214 NUP35 NUP50
NUP54 NUP62 NUP85 NUP88 NUP93 NUP98 NUTF2 PHB2 POM121 POM121B POM121C POM121L2 PPP1R10 PRICKLE1 PTTG1IP RAN RANBP17 RANBP2 RANBP6 RGPD1 RGPD2 RGPD3 RGPD4 RGPD5 RGPD8
RPAIN RPL23 SEC13 SIRT6 SNUPN SPRN SQSTM1 STAT3 STK3 STK4 SYK TERT TMCO6 TNPO1 TNPO2 TNPO3 TPR TRAF3IP2 TSC2

Identifier: GO:0051170
Synonyms: nuclear import; nuclear translocation
Parent terms: is a nucleocytoplasmic transport
Child terms with annotated genes: RNA import into nucleus (4); protein import into nucleus (94)
